Organism: Mus musculus
Source: Rat Genome Database disease ontology annotations
Evidence codes: IMP mutant phenotype

Genes annotated directly (2):
- Aqp4 (aquaporin 4): IMP PMID:20851747
- Hdac4 (histone deacetylase 4): IMP PMID:19672313

Disease: Hypoalgesia
A diminished perception of a painful stimulus to a degree that varies significantly from a normal perception of the same stimulus.
Identifier: DOID:9005754
Synonyms: Hypalgesia
Parent terms: is a Pain; is a Somatosensory Disorders
